# regulation of apoptotic signaling pathway (GO:2001233)

Organism: Mus musculus
Source: miEAA, GO Annotations indirect mature

microRNAs (36):
- mmu-miR-466l-5p
- mmu-miR-3471
- mmu-miR-297b-3p
- mmu-miR-467g
- mmu-miR-466b-3p
- mmu-miR-541-5p
- mmu-miR-466k
- mmu-miR-297b-5p
- mmu-miR-1896
- mmu-miR-466p-5p
- mmu-miR-466d-5p
- mmu-miR-466p-3p
- mmu-miR-511-3p
- mmu-miR-466i-5p
- mmu-miR-1198-5p
- mmu-miR-3095-5p
- mmu-miR-539-3p
- mmu-miR-24-3p
- mmu-miR-466e-3p
- mmu-miR-381-3p
- mmu-miR-466e-5p
- mmu-miR-1187
- mmu-miR-466a-3p
- mmu-miR-466m-3p
- mmu-miR-466o-3p
- mmu-miR-5119
- mmu-miR-434-3p
- mmu-miR-466d-3p
- mmu-miR-466a-5p
- mmu-miR-466c-3p
- mmu-miR-129-2-3p
- mmu-miR-297a-5p
- mmu-miR-15a-5p
- mmu-miR-129-1-3p
- mmu-miR-1b-5p
- mmu-miR-297c-5p
